GO term: pentose-phosphate shunt, oxidative branch
Species: Rattus norvegicus
Database: Gene Ontology annotations
Description: The branch of the pentose-phosphate shunt which involves the oxidation of glucose 6-P and produces ribulose 5-P, reduced NADP+ and carbon dioxide (CO2).
Identifier: GO:0009051
Synonyms: oxidative branch, pentose pathway; oxidative pentose phosphate pathway; pentose phosphate pathway, oxidative branch; pentose phosphate shunt, oxidative branch; pentose-phosphate pathway, oxidative branch
Parent terms: is a NADPH regeneration; is a carbohydrate derivative metabolic process; part of pentose-phosphate shunt
Aspect: biological process
Evidence codes: IBA biological aspect of ancestor; IDA direct assay; IEA electronic annotation; IMP mutant phenotype; ISO sequence orthology

Genes annotated directly (4):
- G6pd (glucose-6-phosphate dehydrogenase): involved in, IMP PMID:9794092; IBA; IEA; ISO
- H6pd (hexose-6-phosphate dehydrogenase (glucose 1-dehydrogenase)): involved in, IEA; ISO
- Pgd (phosphogluconate dehydrogenase): acts upstream of or within, ISO | involved in, IMP PMID:9794092; IBA; IEA; ISO
- Pgls (6-phosphogluconolactonase): acts upstream of or within, ISO | involved in, IDA PMID:971315; IBA; IEA
